Organism: Danio rerio
Source: FishEnrichr library GO Biological Process GeneRIF
Set type: genes linked to the term through PubMed papers that mention both

Genes (15):
cdx4, npas4l, tmem88a, jdp2b, prdm1a, gata5, sox10, etsrp, fgf1a, eng, chd7, kdm6bb, wnt8a, gata6, kdm6ba

Gene set: cardiac cell fate specification (GO:0060912)
